Organism: Homo sapiens
Source: Enrichr library huMAP
Set type: proteins that physically interact with the named protein or belong to its complex
Resource: http://proteincomplexes.org/

Genes (26):
ATP5F1C, EBNA1BP2, FAU, G3BP1, HNRNPC, HSP90AB1, PES1, RIOX2, RPF2, RPL11, RPL21, RPL27A, RPL3, RPL30, RPL39, RPLP2, RPS15A, RPS20, RPS27, RPS3, RPS5, RPS8, RPS9, SND1, TSR1,
TUFM

Gene set: RPS3A
